Organism: Drosophila melanogaster
Source: Gene Ontology annotations
Aspect: molecular function
Evidence codes: IEA electronic annotation; ISS sequence or structural similarity

Genes annotated directly (1):
- T3dh (Type III alcohol dehydrogenase): enables, IEA; ISS

GO term: hydroxyacid-oxoacid transhydrogenase activity
Catalysis of the reaction: (S)-3-hydroxybutanoate + 2-oxoglutarate = acetoacetate + (R)-2-hydroxyglutarate.
Identifier: GO:0047988
Parent terms: is a oxidoreductase activity, acting on CH-OH group of donors
